Organism: Homo sapiens
Source: Harmonizome dataset TargetScan Predicted Nonconserved microRNA Targets
Set type: microRNA
Association: target gene-microRNA associations predicted using nonconserved miRNA seed sequences
Measurement: association by computational motif search

Genes (327):
SNRPB2, CDHR1, IFT74, CCDC83, OOEP, TSEN2, CWC15, CD47, EXT2, LAMP3, ZC3H13, GNAT1, GRPR, SLC30A8, FCRL2, NSMCE3, THRB, TCIM, ATP4B, EOLA2, PSAT1, OSCAR, EFCAB5, PEX12, SLC11A2,
TREM1, ADAMTS3, ABCB5, ZNF548, HAUS3, BCAP29, XDH, RFK, POF1B, ZSCAN31, RAB3B, ANKRD46, DPH5, FGF2, LOC100130451, GPR171, ERCC6, TMPRSS15, ARMH4, AP1S2, CA8, IPO7, PLS1, ECHDC1, ZKSCAN8,
CMTM4, ODF2L, ADA2, IL20, EOLA1, ANXA11, ELAC1, DEPDC5, KRTAP4-6, CACNA1E, CRIPTO, BTBD9, ZNF705A, RGS5, MKX, UBE2K, GSG1, ATP5MC3, RETREG2, DDI1, TM6SF1, DNAJB4, MYO5B, PIGB, RAB3IP,
BTN1A1, CYP2S1, UTP25, PPT1, LINC03042, OTUD5, AREL1, LHX3, UNC80, HTR2A, LAMTOR4, IGSF23, ABCA5, POU4F2, BZW1, CAAP1, CNTN3, RNF10, NSMF, PDLIM5, SELENOS, CREG1, ZC3H12C, SLC13A1, SLC45A2,
LDLRAD2, HPSE2, SEC14L4, SMIM3, ABI3, GLUD2, LRCH1, WDR20, AP5S1, NRN1, UMOD, CCDC18, ST7L, MPDZ, B3GNT2, UBE2Q1, DVL1, PHF20L1, SNIP1, CFAP92, KCNG4, LATS1, LCP1, ZFP91, COMT,
TPD52L3, DRD1, TUBB, SLC13A3, ACSS2, SLC38A4, GALC, GSTT2, C11orf24, SRPX, ALKBH3, PLPP6, TLR1, CIDEB, SACM1L, MFAP5, CNPY1, SMIM21, PCMT1, NIM1K, GSTT2B, NMD3, CCDC179, SLC38A9, ZNF705D,
STAG3L4, USP9X, FRMPD1, FECH, GOT2, DPH6, KCNJ11, KCNH4, NOB1, MCFD2, RET, SDHAF4, SAYSD1, SAV1, BCAS1, GCC1, PSMA5, SHOC2, TGIF2LY, HEXA, IL10RB, ZNF264, CLCN3, SNX18, KRTAP9-4,
LYNX1, SCAMP4, KRTAP9-2, CUL3, ARHGAP12, C15orf40, ZNHIT6, KRTAP9-8, PILRB, PXMP4, TIPE3, SRGAP2, LY9, SERPINB13, CXCR5, ACSBG2, SPDYE3, MS4A2, RIC8B, KCNG3, CHUK, TRIM59, ADRB2, WIF1, LRIF1,
PSMC2, THAP6, HAUS2, KRTAP9-3, ALDH1A3, SSU72, MRS2, BMX, MFN2, CA2, IARS1, GPN3, NF2, MTCL3, NCOA4, IMMP2L, RBSN, FASN, POU2AF2, LRRC7, CRYM, ZNF326, ZHX1, RABL3, TRIM9,
KCNU1, ODAD4, TPM2, TBCEL, TPRG1, TNIP2, KIAA0408, FBXO22, NAALADL2, PLSCR4, TBC1D19, TBCCD1, TMC8, CBR3, PPP2R1B, SP5, AP5Z1, GHSR, AADAT, BNIP5, GPR180, CEP55, ZNF267, TTC39B, RGPD5,
SLC24A2, INPP1, ORC4, CD80, GLRX, IVNS1ABP, EZH1, ZIC1, AP2B1, SNAP25, PAGR1, TM4SF1, RGPD6, RGPD4, BRWD1, RGPD8, TFAP2A, PIK3IP1, DOCK4, RNF41, CD3E, TRIM14, REPS2, RIMS1, MLYCD,
ANO3, DYNLT3, RTN3, DRAM1, RPP30, TTC33, SNRPA1, VTI1B, PIK3R3, TPM3, CMTM3, ANP32E, CPNE1, RCL1, ITK, GADD45G, LVRN, GLIPR1, SPEG, UVSSA, EIF1AX, NSD2, COX15, BRS3, MTRR,
ZW10, SLC25A2, MASP1, ELP1, EML6, FLCN, ZNF317, LCN10, DEPTOR, SERPINA10, FNIP1, HERC6, TMEM138, NEDD9, TRMT2A, OAS2, POLDIP3, AK9, TDRP, RDH13, RNF168, DLK1, DEF8, PARP12, DISP3,
XIRP2, PPP1R2

Gene list: hsa-miR-16
Link: http://www.targetscan.org/cgi-bin/targetscan/vert_70/targetscan.cgi?mirg=hsa-miR-16
